Disease: Lodder-Merla syndrome type 1 with impaired intellectual development and cardiac arrhythmia
Species: Rattus norvegicus
Database: Rat Genome Database disease ontology annotations
Description: A syndrome that is characterized by delayed psychomotor development, severe intellectual disability with poor or absent speech, and bradycardia and/or cardiac sinus arrhythmias and that has material basis in homozygous or compound heterozygous mutation in the GNB5 gene on chromosome 15q21.
Identifier: DOID:0081008
Synonyms: GNB5-related intellectual disability-cardiac arrhythmia syndrome; IDDCA; intellectual developmental disorder with cardiac arrhythmia
Parent terms: is a autosomal recessive disease; is a intellectual disability; is a syndrome; is a Cardiac Arrhythmias; is a Psychomotor Disorders
Evidence codes: ISO sequence orthology

Genes annotated directly (2):
- Arnt2 (aryl hydrocarbon receptor nuclear translocator 2): ISO from ClinVar PMID:25741868
- Gnb5 (G protein subunit beta 5): ISO from OMIM; ISO from ClinVar PMID:25741868
